Organism: Gallus gallus
Source: Gene Ontology annotations
Aspect: molecular function
Evidence codes: IEA electronic annotation

Genes annotated directly (1):
- TRPM2 (transient receptor potential cation channel subfamily M member 2): enables, IEA

GO term: mono-ADP-D-ribose binding
Binding to monomeric ADP-D-ribose, an ADP-aldose having ribose as the aldose fragment.
Identifier: GO:0072571
Synonyms: mADPr binding
Parent terms: is a ADP-D-ribose binding
